Disease: dilated cardiomyopathy 1J
Species: Xenopus laevis
Database: Alliance of Genome Resources disease annotations
Description: A dilated cardiomyopathy that has material basis in mutation in the EYA4 gene on chromosome 6q23.2.
Identifier: DOID:0110440
Synonyms: CMD1J; dilated cardiomyopathy with sensorineural hearing loss, autosomal dominant; neurosensory deafness with dilated cardiomyopathy; neurosensory hearing loss with dilated cardiomyopathy; sensorineural deafness with dilated cardiomyopathy; sensorineural hearing loss with dilated cardiomyopathy
Parent terms: is a monogenic disease; is a sensorineural hearing loss; is a dilated cardiomyopathy
Evidence codes: IEA electronic annotation

Associated genes (1):
- eya4.L (EYA transcriptional coactivator and phosphatase 4 L homeolog): implicated via orthology, IEA based on EYA4 (Hsa)
